# O-methyltransferase activity

Organism: Macaca mulatta
Source: Gene Ontology annotations
Aspect: molecular function
Evidence codes: IBA biological aspect of ancestor; IEA electronic annotation

Catalysis of the transfer of a methyl group to the oxygen atom of an acceptor molecule.

Genes annotated directly (2):
- HENMT1 (HEN methyltransferase 1): enables, IEA; IBA
- MEPCE (methylphosphate capping enzyme): enables, IEA; IBA

Genes annotated directly: enables, IEA (10):
- ASMT (acetylserotonin O-methyltransferase)
- BCDIN3D (BCDIN3 domain containing RNA methyltransferase)
- CMTR1 (cap methyltransferase 1)
- CMTR2 (cap methyltransferase 2)
- COMT (catechol-O-methyltransferase)
- COMTD1 (catechol-O-methyltransferase domain containing 1)
- COQ3 (coenzyme Q3, methyltransferase)
- FAIM2 (Fas apoptotic inhibitory molecule 2)
- LOC106995141 (putative bifunctional dTTP/UTP pyrophosphatase/methyltransferase protein)
- LRTOMT (leucine rich transmembrane and O-methyltransferase domain containing)

Further genes annotated to more specific terms (13):
ICMT, MRM2, PCMTD2, FBLL1, MRM1, DCPH1, F7BNB2, LCMT1, MRM3, A0A5F8AD37, FTSJ3, PCMT1, PCMTD1

Identifier: GO:0008171
Parent terms: is a methyltransferase activity
Child terms with annotated genes: methyltransferase cap1 activity (2); carboxyl-O-methyltransferase activity (8); catechol O-methyltransferase activity (2); acetylserotonin O-methyltransferase activity (1); 3-demethylubiquinol 3-O-methyltransferase activity (1); RNA 2'-O-methyltransferase activity (6); 3-demethylubiquinone 3-O-methyltransferase activity (1); methyltransferase cap2 activity (1); RNA 5'-gamma-phosphate methyltransferase activity (1)
